CHEMBL1076601
Homo sapiens, DSigDB

Evidence: ChEMBL activity

Targets (1):
- AGTR1 (angiotensin II receptor type 1)
